GO term: defense response
Species: Caenorhabditis elegans
Database: Gene Ontology annotations
Description: Reactions, triggered in response to the presence of a foreign body or the occurrence of an injury, which result in restriction of damage to the organism attacked or prevention/recovery from the infection caused by the attack.
Identifier: GO:0006952
Synonyms: defence response; physiological defense response
Parent terms: is a response to stress
Child terms with annotated genes: defense response to bacterium (234); defense response to fungus (29); defense response to virus (2); defense response to other organism (359)
Aspect: biological process
Further genes annotated only to more specific terms: 498
Evidence codes: IBA biological aspect of ancestor; IEA electronic annotation; IMP mutant phenotype

Genes annotated directly (3):
- tol-1 (TIR domain-containing protein): involved in, IMP PMID:11516642
- fipr-29 (Invertebrate defensins family profile domain-containing protein): involved in, IEA
- spig-16 (Knottin scorpion toxin-like domain-containing protein): involved in, IEA

Genes annotated directly: involved in, IBA (5):
bli-3, duox-2, sta-1, sta-2, T12G3.2
